Organism: Sus scrofa
Source: Gene Ontology annotations
Aspect: cellular component
Evidence codes: IEA electronic annotation

Genes annotated directly (1):
- GNPTG (N-acetylglucosamine-1-phosphate transferase subunit gamma): part of, IEA

GO term: UDP-N-acetylglucosamine-lysosomal-enzyme N-acetylglucosaminephosphotransferase complex
A protein complex that possesses UDP-N-acetylglucosamine-lysosomal-enzyme N-acetylglucosaminephosphotransferase activity; the bovine complex contains disulfide-linked homodimers of 166- and 51-kDa subunits and two identical, noncovalently associated 56-kDa subunits.
Identifier: GO:0070622
Synonyms: UDP-N-acetylglucosamine:lysosomal-enzyme N-acetylglucosamine-1-phosphotransferase complex
Parent terms: is a transferase complex, transferring phosphorus-containing groups; part of lysosome
